Compound: S 15931
Species: Homo sapiens
Database: Probes & Drugs

Targets (4):
- HTR1A (5-hydroxytryptamine receptor 1A): biochemical pActivity 8.82
- HTR3A (5-hydroxytryptamine receptor 3A): biochemical pActivity 7.27
- HTR2A (5-hydroxytryptamine receptor 2A): biochemical pActivity 6.72
- HTR1B (5-hydroxytryptamine receptor 1B): biochemical pActivity 6.38
